Transcription factor: ZNF699 (zinc finger protein 699)
Species: Homo sapiens
Database: ChEA3 tissue library, lymphatic
Content: genes co-expressed with the factor in samples of this tissue

Co-expressed genes (300):
ZNF611, SPECC1L-ADORA2A, LCN15, ZNF197, RNASEL, RP11-515E23.1, RPL23AP7, RP11-177C12.1, STAG3L1, AC006014.8, PLEKHA3P1, ATP8A2P2, RP3-449O17.1, RP11-124L9.6, GSTCD, TCEA1P4, TAGLN2P1, RP11-290L1.4, RPL7P32, LMTK2, TESMIN, ANKRD34A, FBXW11, MSS51, G6PC2,
TMED7-TICAM2, ERVFRD-3, XXBAC-BCX360G3.2, XXBAC-BPG554J19.2, CH17-64J14.4, KRT8P48, GS1-124K5.12, RAB1C, HRH4, RP11-104G3.7, AC005488.11, NUS1P1, WIZP1, DSTYK, RP4-778K6.1, RP11-488C13.1, MTND5P24, CCDC74BP1, PLPPR3, XXBAC-BPG541D20.6, TANGO2, RP11-39C10.1, HNRNPA3P4, PGPEP1L, MXRA5Y,
VN1R2, AC007229.3, RP11-438L7.3, MCEMP1, RPL5P4, MTCO1P2, ZNF518B, SYS1-DBNDD2, AGBL3, SYN3, IGLV1-36, TMEM213, NXPE3, LIPN, CDSN, PALB2, CYP4F22, PMS2P7, TPMTP1, CTD-2207L17.1, RP11-175P13.3, NSUN3, BRD7P4, TMEM161B, NPM1P33,
KIF3A, ZNF891, GCC2, TCP11L2, AREL1, PWWP2A, RP11-453N18.1, TNFRSF10A, AGO4, TMEM169, MRPL37P1, WDR20, GUSBP9, AC069368.3, GAS2, ZNF716, SLC16A12, NIFKP4, ZNF624, CAMK1D, RSPH4A, RLIMP2, SIX3, PLCXD2, C1orf167,
BCLAF3, COG5, KREMEN1, FOXK1, PUS7L, FAABTP, PIGHP1, SLC36A4, LLNLF-173C4.1, DNM1P47, SMIM1, DOK7, MIEF2, GDPD1, ASPDH, GABPB1, ZNF286A, KLHL11, LPGAT1, IMPG2, OR7D2, MAP3K2, TMEM64, BRWD3, ERCC6L2,
HSD17B1, NARS2, SPPL2A, TRIM68, CAPN7, TET3, ELP4, HTN1, RIC1, ZSCAN22, INO80D, RNF169, GPR141, SLC49A4, SOS2, ZNF470, CRKL, GAPVD1, MTF1, R3HCC1L, PIKFYVE, GPR157, SMYD4, EFCAB3, PLCL2,
DIPK1A, FOXF2, DORIP1, CERK, ZBTB39, NXNL2, LMBRD2, INSYN2A, AC125232.1, PIGB, RP11-619A10.1, ATP7A, RAB3D, GPHN, GUSBP2, TYW1B, ZNF675, ARB2A, SPAST, CENPC, ZNF552, DGKE, ADGRE4P, REM2, ZNF155,
CYP2R1, HMBOX1, SPDYE6, STK4, ADGRE1, DYRK2, NICN1, ZNF19, KLHL2P1, DNAJC27, ZNF701, AVL9, ZNF563, NOA1, ZNF658B, DGCR8, POGK, WDR48, CTD-2006C1.13, LNPEP, GALNT17, OSBPL8, SNX13, GPATCH2L, ZNF322,
TMEM11, LRRC37A17P, PARP4, EPM2A, TRAF6, RP11-124D2.7, PGR, OR5AK4P, ZMYM1, STK40, ACVR2B, ERN2, ANKRD33B, WDR37, RP11-497H16.7, SMG1, PPP3CC, PPP1R14D, KLHL36, CFAP157, NT5C2, TMEM71, DOCK8-AS1, RP11-345P4.6, RELCH,
ERCC4, PMS2P1, TPH2, BTBD7, RP11-514O12.4, URAHP, ANKRD44, KRT8P33, AFG2A, BBS10, ZNF876P, RASSF2, SMCR8, ADPRM, CYSLTR2, ZNF549, ZNF606, ZNF14, ASB18, TREM1, CARD14, RFX5, RASGRP4, DNAH7, RP11-291L22.9,
PDP2, CHST11, PSTK, UBXN7, ZNF525, SOCS4, KATNAL1, ASXL2, STXBP5, BPI, NBPF26, NCBP3, ZBTB3, BBS1, IFT38, DIXDC1, ZNF689, FAM78A, COL9A1, ARAP2, C1orf52, UBR5, TECPR2, PHF21A, ACBD7,
EFCAB6, TAF1, USP32, CDC40, HELB, SNIP1, MORC3, PIK3CG, RP11-212P7.1, ASB1, POU2F1, MYO5A, ZNF227, SCLY, HOXD4, YLPM1, SRGAP2C, ATXN1, PGGT1B, JRK, RNF216, NPAS3, ZNF43, EPB41, RP1-76C18.1
